GO term: release of matrix enzymes from mitochondria
Species: Macaca mulatta
Database: Gene Ontology annotations
Description: The process in which enzymes, such as aspartate aminotransferase, are enabled to move from the mitochondrial matrix into the cytosol, as part of the apoptotic process.
Identifier: GO:0032976
Parent terms: is a apoptotic mitochondrial changes
Aspect: biological process
Evidence codes: ISS sequence or structural similarity

Genes annotated directly (1):
- BAX (BCL2 associated X, apoptosis regulator): involved in, ISS
